temporal arteritis
Rattus norvegicus, Alliance of Genome Resources disease annotations

A central nervous system vasculitis that is characterized by inflammation of the lining of arteries, often arteries in the head.

Identifier: DOID:13375
Synonyms: cranial arteritis; giant cell aortic arteritis; giant cell aortitis; Giant Cell Aortitis, Horton's; Giant Cell Arteritis; Horton's Disease
Parent terms: is a autoimmune disease of central nervous system; is a autoimmune disease of cardiovascular system; is a central nervous system vasculitis; is a primary immunodeficiency disease; is a Arteritis; is a vascular skin disease
Evidence codes: IEA electronic annotation

Associated genes (25):
- Ccl12 (C-C motif chemokine ligand 12): implicated via orthology, IEA based on CCL2 (Hsa)
- Ccl2 (C-C motif chemokine ligand 2): implicated via orthology, IEA based on CCL2 (Hsa)
- Chi3l1 (chitinase 3 like 1): marker via orthology, IEA based on CHI3L1 (Hsa)
- Crh (corticotropin releasing hormone): implicated via orthology, IEA based on CRH (Hsa)
- Crp (C-reactive protein): marker via orthology, IEA based on CRP (Hsa)
- Csf2 (colony stimulating factor 2): marker via orthology, IEA based on CSF2 (Hsa)
- Dll1 (delta like canonical Notch ligand 1): marker via orthology, IEA based on DLL1 (Hsa)
- Eln (elastin): implicated via orthology, IEA based on ELN (Hsa)
- Fcgr2a (Fc gamma receptor 2A): implicated via orthology, IEA based on FCGR2A (Hsa)
- Fcgr2al1 (Fc gamma receptor 2A like 1): implicated via orthology, IEA based on FCGR2A (Hsa)
- Fcgr3a (Fc gamma receptor 3A): implicated via orthology, IEA based on FCGR3A (Hsa)
- Ifng (interferon gamma): implicated via orthology, IEA based on IFNG (Hsa)
- Il17a (interleukin 17A): implicated via orthology, IEA based on IL17A (Hsa) | marker via orthology, IEA based on IL17A (Hsa)
- Il18 (interleukin 18): implicated via orthology, IEA based on IL18 (Hsa)
- Il21r (interleukin 21 receptor): implicated via orthology, IEA based on IL21R (Hsa)
- Il4 (interleukin 4): implicated via orthology, IEA based on IL4 (Hsa)
- Jag1 (jagged canonical Notch ligand 1): marker via orthology, IEA based on JAG1 (Hsa)
- Mbl2 (mannose binding lectin 2): implicated via orthology, IEA based on MBL2 (Hsa)
- Mfge8 (milk fat globule EGF and factor V/VIII domain containing): implicated via orthology, IEA based on MFGE8 (Hsa)
- Mmp2 (matrix metallopeptidase 2): implicated via orthology, IEA based on MMP2 (Hsa)
- Mmp9 (matrix metallopeptidase 9): implicated via orthology, IEA based on MMP9 (Hsa)
- Ptpn22 (protein tyrosine phosphatase, non-receptor type 22): implicated via orthology, IEA based on PTPN22 (Hsa)
- RT1-Db1 (RT1 class II, locus Db1): implicated via orthology, IEA based on HLA-DRB1 (Hsa)
- RT1-Db2 (RT1 class II, locus Db2): implicated via orthology, IEA based on HLA-DRB1 (Hsa)
- Tlr4 (toll-like receptor 4): implicated via orthology, IEA based on TLR4 (Hsa)
